Compounds and their targets, DGIdb
Organism: Homo sapiens

TCMDC-123653: HSP90AA1 (DTC); ALDH1A1 (DTC); SNCA (DTC)
TCMDC-123828: HSP90AA1 (DTC); BAZ2B (DTC)
HERBIMYCIN: HSP90AA1 (DTC); CD4 (NCI)
HALOFANTRINE HYDROCHLORIDE: HSP90AA1 (DTC); CYP2D6 (DTC); IDH1 (DTC)
DNDI1317721: HSP90AA1 (DTC); EHMT2 (DTC)
TCMDC-123634: HSP90AA1 (DTC); GMNN (DTC); NFE2L2 (DTC)
MONOCILLIN I: HSP90AA1 (DTC); HSP90AB1 (DTC)
RADANAMYCIN: HSP90AA1 (DTC); HSP90AB1 (DTC)
3-EPI-ISOCUCURBITACIN D: HSP90AA1 (DTC); HSP90AB1 (DTC)
PALMITOYL-DL-CARNITINE CHLORIDE: HSP90AA1 (DTC); IDH1 (DTC); GMNN (DTC)
TCMDC-124278: HSP90AA1 (DTC); KDM4A (DTC)
PU3: HSP90AA1 (TTD)
CCT-018159: HSP90AA1 (TTD)
HSP90 INHIBITOR BIIB021: HSP90AA1 (TTD)
BIIB 028: HSP90AA1 (TTD)
RTA-901: HSP90AA1 (TTD)
VER 50589: HSP90AA1 (TTD)
RNS-60: HSP90AA1 (TTD)
PU-AD: HSP90AA1 (TTD)
KW-2478: HSP90AA1 (TTD)
ALVESPIMYCIN HYDROCHLORIDE: HSP90AA1 (TTD)
KOS-2484: HSP90AA1 (TTD)
SNX-5422: HSP90AA1 (TTD, TdgClinicalTrial); HSP90AB1 (TTD, TdgClinicalTrial)
HSP90 INHIBITOR DEBIO 0932: HSP90AA1 (TTD, TdgClinicalTrial); HSP90AB1 (TdgClinicalTrial)
AUY922: HSP90AA1 (inhibitor, other/unknown; CancerCommons, MyCancerGenome, MyCancerGenomeClinicalTrial, TALC); HSP90AA2P (inhibitor, other/unknown; MyCancerGenome, MyCancerGenomeClinicalTrial); HSP90AB1 (inhibitor, other/unknown; MyCancerGenome, MyCancerGenomeClinicalTrial)
EFUNGUMAB: HSP90AA1 (inhibitor; ChEMBL, TTD)
SNX0723: HSP90AA1 (inhibitor; GuideToPharmacology)
RETASPIMYCIN: HSP90AA2P (other/unknown; MyCancerGenome, TdgClinicalTrial); HSP90AA1 (inhibitor, other/unknown; MyCancerGenome, TALC, TdgClinicalTrial); HSP90AB1 (other/unknown; MyCancerGenome, TdgClinicalTrial)
CYCLOPROPARADICICOL: HSP90AB1 (DTC)
COUMERMYCIN: HSP90AB1 (DTC)
CUCURBITACIN D: HSP90AB1 (DTC); HSP90AA1 (DTC)
ZEARALANONE: HSP90AB1 (DTC); HSP90AA1 (DTC)
SANSALVAMIDE A-AMIDE: HSP90AB1 (DTC); HSP90AA1 (DTC)
PU-H71: HSP90AB1 (TTD)
TAS-116: HSP90AB1 (TTD)
HSP90 INHIBITOR LAM-003A: HSP90AB1 (TdgClinicalTrial); HSP90AA1 (TdgClinicalTrial)
SNX 5422: HSP90AB1 (inhibitor; ChEMBL); HSP90AA1 (inhibitor; ChEMBL)
ALVESPIMYCIN: HSP90AB1 (inhibitor; ChEMBL, DTC, TdgClinicalTrial); TP53 (JAX-CKB); HSP90AA1 (inhibitor; ChEMBL, GuideToPharmacology, TALC, TdgClinicalTrial)
VIAGENPUMATUCEL-L: HSP90B1 (TTD); CD80 (TTD)
GRP94 INHIBITOR 54: HSP90B1 (inhibitor; GuideToPharmacology)
